Organism: Homo sapiens
Source: miEAA, miRWalk GO mature

microRNAs (3):
- hsa-miR-1-3p
- hsa-miR-335-5p
- hsa-miR-7-5p

microRNA set: GO0015301 anion:anion antiporter activity
